Organism: Homo sapiens
Source: Harmonizome dataset GeneSigDB Published Gene Signatures
Set type: PubMedID
Association: gene-PubMedID associations by PubMedID of publication reporting gene signature
Measurement: association by data aggregation

Genes (303):
FXYD2, SOX6, PIGM, TFPI2, GADD45B, PLD2, ANXA13, CPA2, FAM171A1, NRCAM, GRB14, TPD52L1, HABP2, ALDH3A2, TCIM, F5, SCMH1, HGD, ADH1A, KLF9, REC8, MUC20, TLE5, TNNI2, NPR2,
HLA-DQB1, ALDOB, FAM3B, CLPS, SNRPN, RBMS2, SERPING1, SPINK5, TMEM117, KCNJ16, ANKRD52, MST1, SEMA4A, PGLS, HS3ST1, VGLL1, SLC3A1, SSTR5, SFRP5, INTS11, CERK, ZNF385B, AMY2A, ZBTB42, PCGF3,
JADE1, SLC16A5, FGFR2, SPCS3, PDP1, PLEKHG1, RIPK2, UGT2B7, STEAP4, LSM4, MEIS2, VSIR, SHROOM3, ILF3, VNN2, AKR1C4, CYP2C8, PDLIM3, THAP7, CES1, UBA7, ARHGEF9, TIGD5, SHISAL2B, NFIC,
CLU, TNRC18, SGSM2, KLF7, EGR1, SEMA3F, PITPNM1, SMARCD3, ZBTB16, FAM3D, ANXA4, IMPA2, BMX, TPPP3, CD28, MMP1, POU5F1, ZNF182, GRB10, CSRNP1, SP8, WDR72, UGT2B10, MTA1, LAMP2,
ACBD4, REG1A, AMY1C, NR2F2, WNK2, RRAGB, RGL2, LRRFIP2, SLAIN1, TP53INP1, DNAJB1, PHKA1, DSEL, SPP1, PPARA, LAMB2, TAB1, CDC42SE2, PDE7A, CBL, PHKA2, RNASEH2C, ADORA1, C3, ROGDI,
APCS, SERPINA5, IL1R1, ZBTB7C, CFAP410, HPX, MSLN, PLPP5, RCAN2, NRARP, ZSCAN18, GGT1, XPOT, THSD4, NEDD4L, FRY, DNALI1, PITHD1, HSD11B2, ANO9, TFF3, ATF3, ZNF559, MAT1A, CLDN10,
CYP3A7, COQ8A, STOM, ACADVL, LYPD6B, SLC5A1, FCGBP, PBX1, ZC2HC1C, CYB5A, PLA2G6, HNF1B, CELA2A, ROR1, DET1, TM4SF4, KLHDC4, TLE1, SLC39A5, CELA3A, MZF1, ZCCHC14, BRPF3, POU2AF3, NPNT,
HSPA1B, GLUD1, TTR, CLDN2, SPOCK2, GATM, ARL4C, PHB1, NR4A1, VTCN1, GAS6, CHD3, EIF4E3, DDAH1, ASRGL1, FOLR1, RBP4, CAV2, CTSF, MS4A8, RAB8A, LYSET, SLC2A2, CHADL, IFT46,
INPP5D, TOP2B, CADPS, AREG, PSMF1, HLA-DQA1, SEMA3B, CYP3A5, PDK4, EVA1C, TXLNGY, MVP, GKAP1, CIAO3, TMT1A, MOB1B, SLC1A1, CRYM, CA2, RXRB, H6PD, SLC25A1, TRPM4, MTCL1, PMM1,
SELENOP, AKR1B10, CPA1, LSM6, RTN4RL1, MEF2D, PABIR1, MYO5B, ZFP90, SENP1, SAFB, WLS, JOSD1, CCDC3, MEF2B, SEMA5A, ZNF862, ATP2A3, PRPSAP2, MEF2C, TMEM37, KLF16, VSTM2L, DUSP1, LGALS2,
BTD, MUM1, PRSS1, GLIS3, AKR1C3, ANPEP, HS6ST1, DLC1, TIPARP, PIK3AP1, ARSL, PXMP2, TNFRSF14, CHORDC1, DGCR6, RBP1, MAP1LC3B, PDGFD, SFTPC, PITPNC1, HIBADH, SDHAF3, PKIG, CYFIP2, MUC5B,
AMOT, USP11, B3GNT3, SLC4A4, NLGN1, FRAS1, PDZK1, TNIK, NR4A2, NEURL4, SLC40A1, AVPI1, GPATCH2, SERPINA6, TCN1, PNLIP, HCFC2, MYOM1, GC, ZNF562, ADH1C, CX3CL1, SGK1, REG3A, SLC44A3,
CHRNA2, EVL, VIPR1

Set: 14767473-SuppTable2
Study: PMID:14767473
Link: http://genesigdb.org/genesigdb/signaturedetail.jsp?signatureId=14767473-SuppTable2
